# 4-acetamido-4,6-dideoxy-D-galactose transferase activity

Organism: Escherichia coli K-12
Source: Gene Ontology annotations
Aspect: molecular function
Evidence codes: IDA direct assay; IEA electronic annotation

Catalysis of the reaction: dTDP-4-acetamido-4,6-dideoxy-alpha-D-galactose + beta-D-ManNAcA-(1->4)-alpha-D-GlcNAc-1-diphospho-ditrans,polycis-undecaprenol = H+ + alpha-D-FucNAc4-(1->4)-beta-D-ManNAcA-(1->4)-D-GlcNAc-undecaprenyl diphosphate + dTDP.

Genes annotated directly (1):
- wecF (TDP-N-acetylfucosamine:lipid II N-acetylfucosaminyltransferase): enables, IDA PMID:11673418; IEA

Identifier: GO:0102031
Parent terms: is a hexosyltransferase activity
